Organism: Bos taurus
Source: Gene Ontology annotations
Aspect: molecular function
Evidence codes: IBA biological aspect of ancestor; IEA electronic annotation

Genes annotated directly (6):
- CDC20 (cell division cycle 20): enables, IEA; IBA
- CDC20B (cell division cycle 20B): enables, IEA; IBA
- CLSPN (claspin): enables, IBA; IEA
- FBXO5 (F-box protein 5): enables, IEA
- FZR1 (fizzy and cell division cycle 20 related 1): enables, IEA
- PLK1 (polo like kinase 1): enables, IEA

GO term: anaphase-promoting complex binding
Binding to an anaphase-promoting complex. A ubiquitin ligase complex that degrades mitotic cyclins and anaphase inhibitory protein, thereby triggering sister chromatid separation and exit from mitosis.
Identifier: GO:0010997
Synonyms: APC binding
Parent terms: is a protein-containing complex binding
